phosphoribosylamine-glycine ligase activity
Homo sapiens, Gene Ontology annotations

Catalysis of the reaction: 5-phospho-D-ribosylamine + ATP + glycine = N(1)-(5-phospho-D-ribosyl)glycinamide + ADP + 2 H+ + phosphate.

Identifier: GO:0004637
Parent terms: is a ligase activity, forming carbon-nitrogen bonds
Aspect: molecular function
Evidence codes: IBA biological aspect of ancestor; IEA electronic annotation; TAS traceable author statement

Genes annotated directly (1):
- GART (phosphoribosylglycinamide formyltransferase, phosphoribosylglycinamide synthetase, phosphoribosylaminoimidazole synthetase): enables, TAS; IEA; IBA
